Organism: Rattus norvegicus
Source: miEAA, GO Annotations indirect mature

microRNAs (6):
- rno-miR-335
- rno-miR-132-3p
- rno-miR-129-5p
- rno-miR-34a-5p
- rno-miR-212-3p
- rno-miR-34a-3p

microRNA set: ruffle (GO:0001726)
